Organism: Homo sapiens
Source: GenCC gene-disease validity submissions

Genes (1):
- EEFSEC (eukaryotic elongation factor, selenocysteine-tRNA specific): limited (autosomal recessive, Ambry Genetics)

Disease: neurodevelopmental disorder with progressive spasticity and brain abnormalities
Identifier: MONDO:0976233
